GSK1379710
Homo sapiens, Probes & Drugs

Targets (4):
- CAMK2B (calcium/calmodulin dependent protein kinase II beta): inhibitor; biochemical pActivity 6.18
- CDC42BPG (CDC42 binding protein kinase gamma): inhibitor; biochemical pActivity 5.91
- NTRK3 (neurotrophic receptor tyrosine kinase 3): inhibitor
- TGFBR2 (transforming growth factor beta receptor 2): inhibitor; biochemical pActivity 5.7
